# MRPL1

Organism: Homo sapiens
Source: miEAA, NPInter mature

microRNAs (10):
- hsa-miR-497-3p
- hsa-miR-15b-5p
- hsa-miR-5688
- hsa-miR-503-3p
- hsa-miR-5590-3p
- hsa-miR-424-5p
- hsa-miR-495-3p
- hsa-miR-16-1-3p
- hsa-miR-195-3p
- hsa-miR-103a-2-5p
